Organism: Homo sapiens
Source: Enrichr library Rummagene transcription factors
Set type: gene sets mined from supplementary tables of open-access papers
Resource: https://rummagene.com/

Genes (749):
AAR2, ABCF3, ACTB, ACTC1, ACTR1A, ACTR2, AHNAK, AKAP6, AKAP8, AKAP9, ANAPC1, ANAPC2, ANAPC7, ANLN, ANXA11, AP1B1, API5, AQR, ARCN1, ARF4, ARF5, ARFIP1, ARGLU1, ARHGEF1, ARHGEF2,
ARID1A, ATR, AURKB, BAG2, BAG5, BCAS2, BICRAL, BID, BIRC3, BMS1, BRCA1, BRD2, BRD4, BRD7, BRD8, BTAF1, BUB1, BUB1B, BUB3, BUD13, BUD31, BZW1, CACTIN, CALM1, CAND1,
CAPG, CAPZA1, CAPZB, CARD10, CCDC12, CCDC136, CCDC185, CCDC97, CCNB1, CCT2, CCT3, CCT4, CCT5, CCT6A, CCT7, CCT8, CCZ1, CCZ1B, CD2BP2, CD44, CDC14A, CDC16, CDC20, CDC23, CDC25B,
CDC27, CDC40, CDC42, CDC5L, CDC73, CDK2, CDK9, CDKN1A, CDKN2A, CDKN2AIP, CDT1, CENPC, CFAP141, CHD1L, CHD3, CHD4, CHD8, CHEK1, CHERP, CHMP4C, CIC, CIT, CKAP5, CLASP1, CLINT1,
CMTR1, CNOT1, CNOT12, COIL, COPA, COPB1, COPB2, COPG1, COPG2, COPS5, CPSF2, CPSF3, CPSF6, CPSF7, CRNKL1, CSE1L, CSNK2A2, CSNK2B, CSTF3, CTNNA1, CTNNBL1, CTNND1, CUL1, CUL3, CUL7,
CWC15, CWC22, CWC25, CWF19L1, CWF19L2, CYLD, DCTN2, DDB1, DDRGK1, DDX17, DDX19A, DDX19B, DDX21, DDX23, DDX39A, DDX39B, DDX41, DDX42, DDX46, DDX47, DDX5, DDX6, DEPDC7, DHX15, DHX16,
DHX38, DHX40, DHX8, DHX9, DIAPH1, DISC1, DIXDC1, DNAJA1, DNAJC17, DNM1L, DNM2, DOCK5, DOCK8, DRG1, DSP, DST, DTYMK, DVL3, DYNC1H1, DYNC1LI1, DYNC1LI2, EAPP, ECT2, EDC4, EED,
EFTUD2, EGFR, EHD1, EHD4, EIF2D, EIF2S2, EIF4A1, EIF4A2, EIF4A3, ELAVL1, ELAVL2, ELL, ELP1, EMID1, ENAH, EP300, EPB41L3, EPPK1, EPS8L2, ERAL1, ERCC1, ERCC6L, ERG, ERLEC1, ESR1,
ESS2, EXOC1, EXOC2, EXOC4, EXOC5, EXOC7, EXOSC10, FAF1, FAM120C, FANCD2, FANCI, FASN, FBP1, FEN1, FERMT1, FGFBP1, FHOD1, FTSJ3, FUS, FZR1, G3BP1, GAPDH, GCN1, GEMIN4, GEMIN6,
GLE1, GMPS, GNAS, GNB3, GNL2, GOLGA2, GOLGB1, GRB14, GRWD1, GSDME, GSE1, GTPBP1, GULP1, H1-1, HAUS7, HDAC5, HDGF, HDLBP, HELLS, HEXIM1, HIP1R, HLTF, HNRNPA1, HNRNPA1L2, HNRNPA1L3,
HNRNPA2B1, HNRNPC, HNRNPCL1, HNRNPCL2, HNRNPCL4, HNRNPF, HNRNPH1, HNRNPK, HNRNPLL, HNRNPM, HNRNPR, HNRNPU, HNRNPUL2, HOOK1, HSP90AA1, HSP90AA4P, HSP90AB1, HSP90AB3P, HSP90B1, HSP90B2P, HSPA12A, HSPA1L, HSPA2, HSPA5, HSPA8,
HSPB1, HSPD1, HUWE1, IFT54, IK, ILF2, ILF3, INTS1, INTS3, INTS6, INTS8, IPO5, IPO7, IPO9, IQGAP1, ISY1, ISY1-RAB43, ITPK1, KALRN, KANK2, KANSL1, KDM1A, KHDC4, KHDRBS1, KIAA1143,
KIF11, KIF14, KIF21A, KIF2C, KIF3C, KIF4A, KIF4B, KIF5B, KNL1, KPNA2, KPNB1, KRAS, KRR1, KRT18, LARP7, LAS1L, LDOC1, LENG9, LGALS3, LIMS1, LIN28A, LMNA, LMO2, LMO7, LRRC1,
LRRC40, LRWD1, LSM2, LUC7L, MAB21L2, MACF1, MACROH2A1, MAD1L1, MAFB, MAGEE2, MAGOH, MAP2K4, MAP2K7, MAP7, MARK2, MCM10, MCM3, MCM4, MCM5, MDC1, MDN1, MECOM, MED12L, MELK, MKRN1,
MKRN2, MKRN4P, MNDA, MORF4L1, MPP2, MRE11, MRPL40, MSH2, MSH6, MTCL1, MTREX, MTUS2, MVP, MYBBP1A, MYH9, MYLK2, MYO15B, MYT1L, NAA40, NAT10, NBN, NCAPD2, NCAPH, NDC80, NEIL1,
NEK4, NF1, NIBAN2, NIPBL, NMNAT1, NOC4L, NOL8, NOLC1, NONO, NOP14, NOP2, NR2C2, NRG1, NSF, NSUN5, NSUN5P2, NTRK1, NUCLEOLIN, NUDC, NUDT21, NUF2, NUP107, NUP155, NUP93, NUPR1,
OAS3, OBSL1, OGT, ORC1, ORC2, ORC3, ORC4, ORC5, ORC6, OXSR1, PAK4, PARP1, PARP4, PARVA, PARVB, PAXIP1, PCBD2, PCBP1, PCBP2, PCNT, PDE4DIP, PDIA5, PDLIM7, PELO, PFKM,
PFKP, PHB1, PHGDH, PICALM, PKN2, PLEC, PLEKHA4, PLK1, PLRG1, PML, PMS1, PNISR, PNN, POLD1, POU5F1, POU5F1B, PPFIA1, PPFIA2, PPIE, PPIL1, PPIL2, PPM1D, PPP1CA, PPP1R13B, PPP1R8,
PPP2R1A, PPP4C, PPP4R2, PPWD1, PRC1, PRCC, PRDM16, PRKDC, PRP4K, PRPF19, PRPF3, PRPF6, PRPF8, PSMA2, PSMC1, PSMC2, PSMC3, PSMC4, PSMC5, PSMC6, PSMD1, PSMD11, PSMD12, PSMD13, PSMD2,
PSMD3, PSTPIP2, PTBP1, PTBP2, PTBP3, PTPN6, PURG, PYHIN1, RAB27A, RACGAP1, RAD18, RAD50, RALY, RANBP2, RANGAP1, RAVER1, RBBP4, RBBP5, RBBP6, RBBP7, RBM10, RBM17, RBM22, RBM39, RBM4,
RBM42, RBM45, RBM4B, RBM5, RBM6, RBM7, RBMS2, RBMX, RC3H2, RECQL4, RFC2, RFC3, RFC4, RFC5, RIF1, RIOK1, RIT1, RNF130, RNF17, RNF2, ROCK2, RPA1, RPA2, RPA3, RPL11,
RPL12, RPL13, RPL23A, RPL3, RPL39, RPL7A, RPL9, RPN1, RPS10, RPS11, RPS16, RPS25, RPS3, RPS4X, RPS6, RPS8, RTCB, RUVBL1, RUVBL2, RXRB, SAP18, SART1, SCAF8, SCRIB, SCYL2,
SDAD1, SEC23A, SEC24C, SEH1L, SENP3, SENP6, SETX, SF3A1, SF3A2, SF3A3, SF3B1, SF3B2, SF3B3, SF3B4, SF3B6, SFI1, SFPQ, SFR1, SH3BP5, SHC1, SHROOM3, SLFN11, SLFN13, SMARCA2, SMARCA4,
SMARCA5, SMARCAD1, SMARCC2, SMARCD1, SMC1A, SMC2, SMC3, SMC4, SMCHD1, SMN1, SMN2, SNAI1, SNIP1, SNRNP200, SNRNP40, SNRNP70, SNRPA, SNRPA1, SNRPB, SNRPB2, SNRPC, SNRPD1, SNRPD2, SNRPD3, SNRPE,
SNRPF, SNRPG, SNRPGP15, SNW1, SNX12, SNX2, SON, SPTAN1, SPTBN1, SREK1, SRP14, SRP54, SRP68, SRP72, SRRM1, SRRM2, SRSF1, SRSF2, SRSF4, SRSF5, SRSF6, SRSF7, SRSF9, SSUH2, STAB1,
STAG2, STAU1, STEEP1, STK24, SUB1, SUGT1, SUMO1, SUPT5H, SUPV3L1, SUZ12, SYF2, SYMPK, SYNE1, SYNPO, TADA2A, TAF15, TANC2, TARDBP, TCP1, TET2, TEX10, TGFBR2, THAP1, TLN1, TLN2,
TMOD3, TMPO, TNFAIP2, TNPO1, TOP1, TOP2A, TP53BP2, TPBG, TPR, TPX2, TRA2A, TRAK1, TRAP1, TRIM21, TRIM55, TRIO, TRIP13, TRMT1L, TRUB1, TSSC4, TTC14, TTF2, TUBA1B, TUBA1C, TUBA4A,
TUBB, TUBB4B, TUBG1, TUBGCP2, TUBGCP3, TUBGCP4, TWF1, TXLNA, U2AF1, U2AF2, U2SURP, UBA5, UBE2D1, UBE2M, UBE2N, UBE2NL, UBE2S, UBL4A, UBN1, UBTF, UCHL5, UFL1, UMPS, UNC45A, UNKL,
UPF1, USB1, USHBP1, USO1, USP10, USP24, USP39, UTP14A, UTP14C, UTP6, VIM, VIRMA, VPS33A, VPS33B, VPS36, VPS51, VPS52, VTN, WDR18, WDR33, WDR83, WRN, WRNIP1, WWC1, WWOX,
WWP2, XAB2, XPO5, XRN2, YBX1, YJU2, YLPM1, YWHAE, YWHAG, YWHAQ, YWHAZ, ZBTB2, ZBTB7C, ZC3H18, ZC3HC1, ZCCHC10, ZDBF2, ZNF263, ZNF35, ZNF451, ZNF638, ZNF746, ZNF830, ZRANB1

Gene set: PMC10244377-41467 2023 38797 MOESM7 ESM.xlsx-4d BioGRID RBP-BIOGRID CDC5L CDC5L
Study: PMC10244377
